Organism: Mus musculus
Source: miEAA, GO Annotations indirect mature

microRNAs (3):
mmu-miR-124-3p, mmu-miR-26a-5p, mmu-miR-340-5p

microRNA set: S-adenosylhomocysteine metabolic process (GO:0046498)
